# gga-miR-6675-5p

Organism: Gallus gallus
Source: miRDB v6.0
Method: targets predicted by MirTarget, scored from 50 to 100; a score above 80 is most likely real

Predicted targets, score 80 to 90 (8):
ARFIP1 CBP7B1 GOLPH3 GXYLT1 IL1RAP LSMEM1 OMG RIMBP2

Transcript models since retired from RefSeq, score 80 or more (10):
- XM_015298365
- XM_015276326
- XM_015276134
- XM_015276328
- XM_003641692
- XM_015276130
- XM_015276131
- XM_015276330
- XM_015276129
- XM_015276132
